Gene list: ERP44
Species: Homo sapiens
Database: Harmonizome dataset Pathway Commons Protein-Protein Interactions
Description: endoplasmic reticulum protein 44.  (NCBI Entrez Gene Database, 23071)
Link: http://www.ncbi.nlm.nih.gov/gene/23071
Set type: interacting protein
Association: protein-protein associations from low-throughput or high-throughput protein-protein interaction data
Measurement: association by data aggregation

Genes (694):
ABCA1, ABCA9, ABCB1, ABCD3, ABRA, ABRAXAS1, ABRAXAS2, ACACA, ACACB, ACOT8, ACTC1, ACTG1, ADAMTS20, ADNP, ADRM1, AGK, AGL, AGPAT1, AHNAK, AHNAK2, AIFM2, AJAP1, AKAP8L, ALB, ALDH9A1,
ALG1, ALPK3, AMOT, AMOTL1, AMOTL2, ANLN, AP1G1, AP4B1, ARFGAP1, ARG1, ARID4B, ARID5B, ASPH, ATM, ATP1A1, ATP2A2, ATP5F1A, ATP5F1C, ATP5MF, ATP5MK, ATP5PO, ATP6V1D, ATXN10, AURKB, BABAM1,
BABAM2, BAG2, BAG5, BAHCC1, BARD1, BICRA, BPTF, BRCC3, BRD10, BRWD1, BSG, BUB1, C4A, CACNA1G, CAD, CALCOCO2, CALD1, CALR, CALU, CANX, CAPZA1, CAPZB, CASC3, CASK, CAVIN3,
CBFB, CCDC85C, CCM2L, CCNA2, CCT2, CCT3, CCT4, CCT5, CCT6A, CCT8, CD40, CDC26, CDC42EP1, CDIPT, CDK1, CDK5RAP2, CDV3, CENPV, CEP170, CEP55, CEPT1, CFAP91, CFL1, CHAF1B, CHD4,
CKAP4, CKB, CLEC11A, CLGN, CLN6, CLPP, CLPX, CLSTN1, CNN2, CNOT11, CNOT4, CNTN5, COLGALT1, COPA, COPB1, COPG2, COPS2, COXFA4, CPNE1, CPSF2, CPVL, CROCC, CSF1, CSMD2, CTBP1,
CTR9, CYB5R3, CYBA, CYP2U1, DACT1, DARS1, DDB1, DDOST, DDX24, DDX47, DDX51, DDX6, DENND3, DENND6B, DHX58, DIP2B, DIRAS2, DMWD, DNAH8, DNAJA1, DNAJA2, DNAJA4, DNAJB1, DNAJB11, DNAJB12,
DNAJC3, DPM1, DPY30, DUSP15, DYNC1LI1, DYNLRB1, ECPAS, EDEM3, EFEMP1, EHHADH, EIF2AK4, EIF3B, EIF3H, EIF3I, ELAVL1, ELFN1, ELOC, EMD, EP400, EPC1, EPRS1, ERBIN, ERO1A, ERO1B, ESYT2,
ETV3, ETV6, EVL, EXOSC1, F7, FAF2, FAM117B, FAM133B, FANCI, FANCM, FAR1, FARSA, FASN, FASTKD1, FERMT2, FERMT3, FHL2, FKBP8, FLNA, FLNC, FN1, FOSL2, FOXC2, FOXK1, FOXK2,
FRMD6, FRMPD4, FZD10, FZR1, G3BP1, G3BP2, G6PD, GABRR1, GANAB, GAPDH, GATAD2A, GCDH, GCN1, GEMIN5, GFPT1, GLUD1, GPR158, GSK3B, GSTK1, GTF3C1, GTF3C3, GTF3C4, GTF3C5, GTF3C6, H1-1,
H2AC4, H2AZ1, H2BC14, H3-3A, H3C2, HACD3, HADHA, HADHB, HAX1, HCFC2, HCLS1, HEATR1, HIGD1A, HIRA, HK1, HLA-A, HNRNPC, HNRNPF, HNRNPH1, HNRNPM, HOXA10, HOXB5, HSD17B12, HSD17B4, HSP90B1,
HSPA13, HSPA1B, HSPA4, HSPA4L, HSPA5, HSPA6, HSPA7, HSPA8, HSPA9, HSPB1, HSPBP1, HSPD1, HSPH1, HUWE1, HYOU1, IARS1, IFIH1, IGF2BP2, IL16, IL1B, IMMT, IMPDH2, INSM1, IPO7, IQGAP1,
IRS4, ISOC1, ITGA4, ITGAL, ITGB2, ITPR1, JUN, KALRN, KANK2, KARS1, KCNG3, KCTD12, KDELR2, KIAA0319, KIF12, KIF20B, KLF10, KMT2A, KPNA2, KRT18, KRT19, KRT8, LAGE3, LARS1, LATS1,
LBX2, LCN12, LDLR, LETM1, LGALS1, LGALS7B, LIMS1, LIN7C, LMAN1, LOX, LRP1B, LRRC47, LSM12, LUZP1, LYPLAL1, LZTR1, MAD2L1, MAGEB10, MAGED1, MAGED2, MAGI1, MAGT1, MAIP1, MAP1A, MAP1B,
MAP1S, MAP3K1, MAP3K5, MAP3K7, MAP7D1, MARS1, MAST4, MAT2A, MATN4, MAX, MBD3, MCF2L2, MCM4, MCMBP, MCRIP2, MCTP2, MED12L, MFHAS1, MGME1, MIB1, MICOS13, MIDEAS, MLF2, MOGS, MPDZ,
MRGBP, MRPL14, MRPL39, MRTFA, MTA1, MTA2, MTHFD2, MTRF1, MUC3A, MUC5AC, MYC, MYL6B, MYO18A, MYO1D, NAE1, NAIP, NAV3, NCOR1, NCOR2, NDUFA8, NEDD8, NF2, NFIL3, NOMO2, NOP53,
NPC1L1, NPR1, NPTX2, NRDC, NUCB2, NUCLEOLIN, NUDCD1, NUP205, NUP93, NUP98, OBSCN, OPHN1, OSBPL8, OSGEP, OTUD4, PADI2, PAK2, PALD1, PALS1, PATJ, PCBP2, PDCD10, PDHA2, PDIA5, PDLIM4,
PDS5B, PELO, PFAS, PFDN2, PGD, PGRMC1, PHB1, PHB2, PHF20, PHF6, PHLPP1, PHLPP2, PI4KA, PITX2, PJA2, PKM, PLA2G4A, PLD3, PLEKHH1, PLOD2, PML, POLDIP2, POLG, POLR2H, POLR3A,
POP4, PPA2, PPIP5K2, PPP1CA, PPP1R9B, PPP2CA, PPP2R3B, PPP2R5C, PPP2R5E, PPP6C, PPP6R3, PREX2, PRG4, PRKAR1B, PRKDC, PRPF8, PRR11, PRRC2A, PSMA3, PSMC1, PSMC2, PSMC5, PSMD2, PSMD3, PTBP1,
PTPN14, QPCTL, RAB11FIP5, RAB1B, RAB7A, RAD50, RAD51AP1, RAG1, RALGAPA1, RAPGEF2, RAPGEF6, RARS1, RASSF5, RBBP7, RBFA, RBFOX2, RBM10, RBM39, RCN2, RFC3, RFC4, RFX7, RHBDD2, RIMS2, RNF126,
RPL13, RPL18, RPL21, RPL23, RPL24, RPL26L1, RPL29, RPL3, RPL31, RPL5, RPL6, RPL7, RPLP0, RPLP1, RPN1, RPN2, RPP30, RPRD2, RPS16, RPS2, RPS21, RPS27, RPS27L, RPS7, RRM1,
RRP1B, RUNX1, RUNX2, RUVBL1, RUVBL2, S100A11, SACS, SAMD9L, SBNO2, SCO2, SDF2, SDF2L1, SDF4, SDHA, SEC11C, SEC22B, SEC61A1, SEC61B, SEH1L, SERPINH1, SET, SETX, SF3A3, SF3B3, SFPQ,
SGO2, SH3RF1, SHANK2, SHE, SIPA1L3, SLC16A1, SLC1A5, SLC25A1, SLC25A10, SLC25A11, SLC25A12, SLC25A13, SLC25A19, SLC25A21, SLC25A22, SLC25A3, SLC25A33, SLC25A4, SLC25A6, SLC2A1, SLC39A7, SLC3A2, SLC7A5, SMARCA5, SMC1A,
SMC3, SMC4, SMC6, SMTN, SMYD4, SNRPD2, SNRPF, SNX19, SPATA31H1, SPTLC1, SQOR, SRPRB, SSR1, SSR3, SSR4, SSU72, ST6GALNAC6, STAT1, STAT2, STAT3, STIP1, STK3, STK4, STT3A, STUB1,
SUCLG1, SUCLG2, SUMF2, SUMO1, SUMO4, SYNE1, TAB2, TAF2, TARS2, TBCB, TBL2, TCP1, TDG, TEAD3, TECR, TENM2, TEX2, THNSL1, THOC2, TIMM13, TIMM23, TIMM50, TIMMDC1, TMED10, TMEM131L,
TMEM33, TMEM43, TMPO, TMPRSS11A, TNFRSF18, TNPO1, TNR, TNS2, TOMM22, TOMM70, TOR1A, TOR1AIP2, TP53, TP53BP2, TPH1, TPP1, TRABD2A, TRAFD1, TRAK1, TRAP1, TRIM28, TRIP13, TRPM1, TRRAP, TUBA1A,
TUBA1B, TUBA1C, TUBA4A, TUBB, TUBB2B, TUBB3, TUBB4A, TUBB4B, TUBB6, TUFM, TXN, TXNDC5, UBA1, UBA3, UBA52, UBC, UBE2S, UBFD1, UBTF, UBXN1, UGP2, UIMC1, UQCRFS1, USO1, USP10,
USP12, USP32, USP36, USP46, USP48, USP6, USP7, VCL, VCP, VDAC1, VIM, VPS35, WBP2, WDFY3, WDR20, WDR48, WDR6, WIPF1, XKRX, XPO1, XPO5, XPOT, XRCC6, XYLT1, YAF2,
YAP1, YWHAB, YWHAE, YWHAG, YWHAH, YWHAQ, YWHAZ, ZBTB18, ZBTB40, ZC3H18, ZC3H7B, ZFHX3, ZNF106, ZNF354B, ZNF541, ZNF586, ZNF703, ZNF740, ZZEF1
